Organism: Saccharomyces cerevisiae
Source: YeastEnrichr library Pfam Domains 2019
Set type: genes whose proteins contain a domain or belong to a family

Genes (9):
BUD2, INN1, PKC1, PSD2, RSP5, SCH9, TCB1, TCB2, TCB3

Gene set: C2
